Organism: Homo sapiens
Source: miEAA, miRTarBase mature

microRNAs (5):
- hsa-miR-365a-3p
- hsa-miR-193b-3p
- hsa-miR-365b-3p
- hsa-miR-192-3p
- hsa-miR-380-3p

microRNA set: WDYHV1
